# chromosome breakage

Organism: Mus musculus
Source: Mouse Genome Informatics, Mammalian Phenotype annotations of single-gene genotypes

chromosome instability in the form of increased frequency of spontaneous breakage with or without rearrangements

Genes whose perturbation gives this phenotype (26):
- Mre11a (MRE11A homolog A, double strand break repair nuclease): Mre11a<tm1Jpt>/Mre11a<tm1Jpt> PMID:16357220
- Chfr (checkpoint with forkhead and ring finger domains): Chfr<tm1Jc>/Chfr<tm1Jc> PMID:15793587
- Smc1a (structural maintenance of chromosomes 1A): Smc1a<tm1Mbk>/Y PMID:15175241
- Hmgb1 (high mobility group box 1): Hmgb1<tm1Meb>/Hmgb1<tm1Meb> PMID:15649368
- Npm1 (nucleophosmin 1): Npm1<tm1Ppp>/Npm1<+> PMID:16007073; Npm1<tm2Ppp>/Npm1<tm2Ppp> PMID:16007073
- Fancg (Fanconi anemia, complementation group G): Fancg<tm1Faw>/Fancg<tm1Faw> PMID:11823446; Fancg<tm1Ada>/Fancg<tm1Ada> PMID:11719385
- Fanca (Fanconi anemia, complementation group A): Fanca<tm1Zqw>/Fanca<tm1Zqw> PMID:15905196
- Recql4 (RecQ protein-like 4): Recql4<tm1Glu>/Recql4<tm1Glu> PMID:15703196
- Lig4 (ligase IV, DNA, ATP-dependent): Lig4<tm1Fwa>/Lig4<tm1Fwa> PMID:12531011; Lig4<tm1Fwa>/Lig4<+> PMID:12531011
- Lats2 (large tumor suppressor 2): Lats2<tm1Raz>/Lats2<tm1Raz> PMID:15343267
- Xrcc5 (X-ray repair complementing 5): Xrcc5<tm1Dbr>/Xrcc5<+> PMID:12531011; Xrcc5<tm1Dbr>/Xrcc5<tm1Dbr> PMID:12531011
- Anxa7 (annexin A7): Anxa7<tm1Pll>/Anxa7<+> PMID:14608035
- Rpa1 (replication protein A1): Rpa1<tm1Wed>/Rpa1<+> PMID:15965476
- Met (met proto-oncogene, receptor tyrosine kinase): Met<tm1Gvw>/Met<+> PMID:15557554; Met<tm2Gvw>/Met<+> PMID:15557554; Met<tm3Gvw>/Met<tm3Gvw> PMID:15557554; 1 more
- Polq (polymerase (DNA directed), theta): Polq<chaos1>/Polq<chaos1> PMID:12663541
- Blm (Bloom syndrome, RecQ like helicase): Blm<tm1Grdn>/Blm<+> PMID:12242442
- Atm (ataxia telangiectasia mutated): Atm<tm1Led>/Atm<tm1Led> PMID:8917548; Atm<tm1Awb>/Atm<tm1Awb> PMID:16357220
- Tyr (tyrosinase): Tyr<c-25H>/Tyr<+> PMID:4823665
- Mad2l1 (MAD2 mitotic arrest deficient-like 1): Mad2l1<tm1Sorg>/Mad2l1<+> PMID:11201745
- Uimc1 (ubiquitin interaction motif containing 1): Uimc1<Gt(RRN158)Byg>/Uimc1<Gt(RRN158)Byg> PMID:22539352
- Mbd1 (methyl-CpG binding domain protein 1): Mbd1<tm1Fhg>/Mbd1<tm1Fhg> PMID:12748381
- Mus81 (MUS81 structure-specific endonuclease subunit): Mus81<tm1Raz>/Mus81<tm1Raz> PMID:15205536; Mus81<tm1Raz>/Mus81<+> PMID:15205536
- Bub1b (BUB1B, mitotic checkpoint serine/threonine kinase): Bub1b<tm1Jvd>/Bub1b<tm1Jvd> PMID:15208629
- Hus1 (HUS1 checkpoint clamp component): Hus1<tm1Led>/Hus1<tm1Led> PMID:10921903; Hus1<tm1Led>/Hus1<tm2Rsw> PMID:17220276
- Nbn (nibrin): Nbn<tm1Jpt>/Nbn<tm1Jpt> PMID:11967151
- Fus (fused in sarcoma): Fus<Gt(U3NeoSV1)HO14Ggh>/Fus<Gt(U3NeoSV1)HO14Ggh> PMID:10655065

Further genes annotated to more specific terms (35):
Abraxas1, Atr, Brip1, Ccp110, Cops5, Dclre1c, Fancc, Fanci, Fen1, Hnrnpr, Lrguk, Mcm4, Mcm8, Mcm9, Mcph1, Mdc1, Myc, Neil2, Nhej1, Parp1, Parp2, Pold3, Pole4, Rag1, Recql,
Rev3l, Rnf8, Sirt6, Slx1b, Slx4, Trp53, Trp53bp1, Usp1, Usp28, Xrcc4

Identifier: MP:0004028
Parent terms: is a chromosomal instability
Child terms with annotated genes: spontaneous chromosome breakage (28); induced chromosome breakage (24)
